# RBFA

Organism: Homo sapiens
Source: miEAA, NPInter precursor

microRNAs (2):
hsa-mir-194-2 hsa-mir-320a
